Organism: Drosophila melanogaster
Source: FlyBase gene groups

Members (24):
- HmgD
- Sox14 (Sox box protein 14)
- Dsp1 (Dorsal switch protein 1)
- Sox102F (Sox102F)
- pan (pangolin)
- Sox100B (Sox100B)
- Sox21b (Sox21b)
- Ssrp (Structure specific recognition protein)
- D (Dichaete)
- tHMG1 (testis-enriched HMG-box-containing protein 1)
- Sox21a (Sox21a)
- CG12104 (uncharacterized protein)
- SoxN (SoxNeuro)
- CG4617 (uncharacterized protein)
- Lpt (Lost PHDs of trr)
- tHMG2 (testis-enriched HMG-box-containing protein 2)
- Sox15 (Sox box protein 15)
- bbx (bobby sox)
- cic (capicua)
- polybromo (polybromo)
- Bap111 (Brahma associated protein 111kD)
- HmgZ (HMG protein Z)
- TFAM (mitochondrial transcription factor A)
- Hmg-2

Gene group: High mobility group box transcription factors (HMGBTF)
Identifier: FBgg0000748
Parent terms: subgroup of Transcription factors (TFS)
